Organism: Mus musculus
Source: MSigDB 2026.2.Mm, Mammalian Phenotype Ontology

Members (5):
- Plvap (plasmalemma vesicle associated protein)
- Crim1 (cysteine rich transmembrane BMP regulator 1)
- Vegfa (vascular endothelial growth factor A)
- Tcf21 (transcription factor 21)
- Nphs2 (nephrosis 2, podocin)

Gene set: MP_ABNORMAL_PERITUBULAR_CAPILLARY_MORPHOLOGY
any structural anomaly of the tiny blood vessels that receive blood from the efferent arterioles of the glomerulus, and interact with superficial cortical nephrons allowing reabsorption and secretion between blood and the inner lumen of the nephron; peritubular capillaries are situated around the tubule and are at low pressure
Exact source: MP:0011321
